Organism: Homo sapiens
Source: miEAA, NPInter mature

microRNAs (1):
- hsa-miR-485-3p

microRNA set: BIN2
